hsa-miR-34a
Homo sapiens, Harmonizome dataset TargetScan Predicted Nonconserved microRNA Targets

Link: http://www.targetscan.org/cgi-bin/targetscan/vert_70/targetscan.cgi?mirg=hsa-miR-34a
Set type: microRNA
Association: target gene-microRNA associations predicted using nonconserved miRNA seed sequences
Measurement: association by computational motif search

Genes (375):
KLRC4-KLRK1, LPO, PFKM, SSX5, LRPAP1, SACK1A, ASB4, SPICE1, KLRK1, MOAP1, KLF6, GINS3, B3GALNT1, KDM5D, CYREN, BTBD18, EPS15L1, RUFY2, OVOL2, TMTC3, GLRX5, ARHGEF33, KRI1, FUCA2, P2RY14,
ARHGDIB, NFATC4, CALB1, LRRFIP1, TWIST2, S1PR3, ACSM2A, PXDC1, ZSCAN22, ZNF551, CCDC85A, TMEM35A, MAP7D3, GSDMB, KMT5B, DNM1L, KLF4, SNAI1, LHCGR, PLPP5, LIN28A, THUMPD3, CHM, EME1, ZBTB9,
MBLAC1, RASL12, GBA3, STAB2, SIRPB1, UCP3, KCNK9, SDR9C7, ZSCAN9, DPYD, SMCO1, NOP2, TM7SF3, PLET1, RAD9B, ZFP41, ZSWIM5, PRKCQ, ZNF844, FAM162B, NSD2, AGTR1, TMEM234, PTGIS, KRTAP10-7,
NR1I2, CHST3, MPV17L2, DGAT1, HTR2A, MAOA, KCNJ8, UCN2, RECK, ATG5, PPARG, MED8, ACE, ZNF285, PEX3, TMEM59L, RTL6, PPP1R8, PLN, ISY1, TEKT4P2, SWT1, TRIM21, HIP1, ZNF16,
SF3B3, PAQR8, ZNF672, XYLT1, UBL4A, CNTNAP4, CCL22, LDAH, ZNF530, PROZ, COMMD9, FBXO16, OAZ2, STMN1, PMF1, CHD3, PRLR, TPCN2, CEP19, CDC23, NETO2, GP5, TMEM25, CFAP251, TGFA,
USP54, BCL6, MFAP4, MID1, GMIP, FKBP9, PNMA3, PRSS21, NAT10, PRKCH, TRIM62, PVR, NAIP, UACA, CARINH, PRKCB, MRPL17, POU6F1, GPR156, CDH13, EI24, HGH1, KLK13, ICOSLG, ENAM,
LELP1, FOSL1, ALS2CL, RNASEL, HMGCS1, HOXA13, TMEM130, CBX3, GPHB5, YDJC, DPH6, METTL1, PLPBP, PGD, UBA5, FUT5, ADGRF2P, CALCOCO2, WNT9B, PAFAH2, SLC15A5, ABCC12, CHST13, SNX9, TRMT61A,
TSSC4, FAM167A, ELMO1, C12orf57, PLIN4, TUBA3C, GJD3, LYST, ZBTB42, TSEN15, DMAC2, COL4A4, BRAT1, ACKR1, PAQR7, THBD, PTRH1, SLC35E2A, NLRC5, MFN2, NMUR1, SMIM24, FOXJ2, SPEN, ANKS1A,
WFDC5, LPAR2, NDUFAF6, LRRC46, MYOCD, FXYD2, BBS1, FAM131B, GRAPL, RBM28, PPIL2, HCN3, ULBP2, FXYD6-FXYD2, ANKRD23, CHST10, GNPDA1, RNF182, ZNF821, DAPK2, MFSD12, ARMC5, DNAJC16, ESYT3, CYB5R5,
KBTBD12, GATA3, SLX9, CXCL10, FUT1, APLNR, TMEM79, SELPLG, ECE1, HNF4A, POLR2J3, ZNF628, MARCKS, PSMD5, IKBKE, TMEM141, KCNC3, HLA-DQA1, RHOJ, SFXN2, KLHDC7A, DBNDD1, FRA10AC1, MYO1C, BCO2,
TMEM167A, GARIN1B, PLA2G2F, INPP5B, RSPO1, BCCIP, SCUBE2, CD99L2, CIAO1, SPRR2G, LYPD8, HNF1A, SERPINB2, UNC5A, DAG1, LZTS2, HACE1, DOCK9, ASXL2, OPN4, MYB, HERC6, DPP9-AS1, PUS7L, LPCAT1,
IL21R, LIMD2, ARPIN, TUFT1, UQCRQ, GRK6, MAPRE2, STRAP, INF2, NRP2, XBP1, RASGEF1C, GALNT10, ING3, GBP5, PNPLA8, SNCA, DLX1, TPD52L3, TNFSF14, RNPS1, BORCS8, TGS1, FBXW10B, DYNC1LI1,
TIGD6, HPSE, UBN2, DUSP4, SLX4, RAB4A, JADE2, DSC3, RNF170, BET1, PCBP4, NAGPA, ALG6, NQO1, PCSK7, PAX7, ACTR8, TEDDM1, RDH12, IL10RB, BSPRY, C10orf88, COL26A1, MTMR12, F8,
TAL2, GYPE, UBE2NL, LPIN3, POP4, IFI35, CYB561A3, ZDHHC8, PRMT2, CLIC5, FGD3, CXCR1, STING1, WIPI2, ZHX2, CDS2, MRPL33, OLFML1, KLRD1, ZNF207, MS4A2, MRPL10, PYDC1, ATP6V1E1, ZNF831,
SULT4A1, HMGN4, LGR4, RAD23B, FKBP1B, KRT5, ADK, SLC38A1, PALLD, PSME1, CFTR, GFAP, CNTN3, DDX10, SYT15, GPR107, METAP1, RTL8B, SPATA12, ACKR4, EPHA4, DISC1, FARP2, CCR1, FOXR2
